Fosphenytoin (Antiarrhythmic) Action Pathway
Mus musculus, PathWhiz, Enrichment Map gene sets

Identifier: PW000379
Note: members projected from human orthologs

Genes (40):
- Abcc8 (ATP-binding cassette, sub-family C member 8)
- Abcc9 (ATP-binding cassette, sub-family C member 9)
- Adrb1 (adrenergic receptor, beta 1)
- Atp1a1 (ATPase, Na+/K+ transporting, alpha 1 polypeptide)
- Atp1a2 (ATPase, Na+/K+ transporting, alpha 2 polypeptide)
- Atp1a3 (ATPase, Na+/K+ transporting, alpha 3 polypeptide)
- Atp1b1 (ATPase, Na+/K+ transporting, beta 1 polypeptide)
- Atp1b2 (ATPase, Na+/K+ transporting, beta 2 polypeptide)
- Atp1b3 (ATPase, Na+/K+ transporting, beta 3 polypeptide)
- Atp2a2 (ATPase, Ca++ transporting, cardiac muscle, slow twitch 2)
- Cacna1c (calcium channel, voltage-dependent, L type, alpha 1C subunit)
- Cacna1g (calcium channel, voltage-dependent, T type, alpha 1G subunit)
- Cacna1h (calcium channel, voltage-dependent, T type, alpha 1H subunit)
- Cacna2d2 (calcium channel, voltage-dependent, alpha 2/delta subunit 2)
- Cacnb1 (calcium channel, voltage-dependent, beta 1 subunit)
- Chrm2 (cholinergic receptor, muscarinic 2, cardiac)
- Dlg1 (discs large MAGUK scaffold protein 1)
- Hcn4 (hyperpolarization-activated, cyclic nucleotide-gated K+ 4)
- Kcna5 (potassium voltage-gated channel, shaker-related subfamily, member 5)
- Kcnd3 (potassium voltage-gated channel, Shal-related family, member 3)
- Kcne1 (potassium voltage-gated channel, Isk-related subfamily, member 1)
- Kcne2 (potassium voltage-gated channel, Isk-related subfamily, gene 2)
- Kcnh2 (potassium voltage-gated channel, subfamily H (eag-related), member 2)
- Kcnj11 (potassium inwardly rectifying channel, subfamily J, member 11)
- Kcnj2 (potassium inwardly-rectifying channel, subfamily J, member 2)
- Kcnj3 (potassium inwardly-rectifying channel, subfamily J, member 3)
- Kcnj4 (potassium inwardly-rectifying channel, subfamily J, member 4)
- Kcnj5 (potassium inwardly-rectifying channel, subfamily J, member 5)
- Kcnj8 (potassium inwardly-rectifying channel, subfamily J, member 8)
- Kcnk1 (potassium channel, subfamily K, member 1)
- Kcnq1 (potassium voltage-gated channel, subfamily Q, member 1)
- Prkaca (protein kinase, cAMP dependent, catalytic, alpha)
- Prkar1a (protein kinase, cAMP dependent regulatory, type I, alpha)
- Ryr2 (ryanodine receptor 2, cardiac)
- Scn5a (sodium channel, voltage-gated, type V, alpha)
- Slc8a1 (solute carrier family 8 (sodium/calcium exchanger), member 1)
- Snta1 (syntrophin, acidic 1)
- Sntb1 (syntrophin, basic 1)
- Sntb2 (syntrophin, basic 2)
- Tpm2 (tropomyosin 2, beta)
